Organism: Xenopus tropicalis
Source: Gene Ontology annotations
Aspect: biological process
Evidence codes: IBA biological aspect of ancestor; IEA electronic annotation

Genes annotated directly (1):
- srp54 (signal recognition particle 54kDa): acts upstream of or within, IEA

Genes annotated directly: involved in, IBA (6):
spcs1, spcs2, spcs3, srpra, zfand2a, zfand2b

Further genes annotated to more specific terms (15):
sec61a1, sgta, sec62, srp72, ubl4a, srp68, srp14, fads2, tram2, sec61b, srp19, sec63, srp9, ssr3, tram1

GO term: protein targeting to ER
The process of directing proteins towards the endoplasmic reticulum (ER) using signals contained within the protein. One common mechanism uses a 16- to 30-residue signal sequence, typically located at the N-terminus of the protein and containing positively charged amino acids followed by a continuous stretch of hydrophobic residues, which directs the ribosome to the ER membrane and initiates transport of the growing polypeptide across the ER membrane.
Identifier: GO:0045047
Synonyms: protein targeting to endoplasmic reticulum; protein-endoplasmic reticulum targeting; protein-ER targeting
Parent terms: is a protein targeting; is a establishment of protein localization to endoplasmic reticulum
Child terms with annotated genes: SRP-dependent cotranslational protein targeting to membrane (13); post-translational protein targeting to endoplasmic reticulum membrane (7)
